# PMC3638063 F1

Organism: Homo sapiens
Source: Enrichr library PFOCR Pathways 2023
Set type: genes read from a pathway figure of a published paper
Resource: https://pfocr.wikipathways.org/

Genes (11):
DEPTOR, GRB10, MLST8, MTOR, PDK1, PTEN, RHEB, RICTOR, SGK1, TSC1, TSC2

Study: PMC3638063
